Organism: Schizosaccharomyces pombe
Source: PomBase single-locus phenotype annotations

Genes whose perturbation gives this phenotype (2):
- pzh1 (serine/threonine protein phosphatase Pzh1): pzh1delta (deletion, Substance quantification) PMID:10091581
- nhe1 (plasma membrane/prospore membrane sodium ion/proton antiporter Nhe1/Sod2): nhe1-D241N (amino_acid_mutation, Not assayed or wild type, Substance quantification) PMID:9622480

Phenotype: normal sodium export
A cellular process phenotype observed in the vegetative growth phase of the life cycle in which the export of sodium ions out of a cell is normal (i.e. indistinguishable from wild type).
Identifier: FYPO:0005110
Synonyms: normal cellular sodium export; normal sodium export during vegetative growth; normal sodium export from cell; normal sodium ion export
Parent terms: is a normal cellular process during vegetative growth; is a transport phenotype during vegetative growth
